Organism: Rattus norvegicus
Source: Rat Genome Database disease ontology annotations
Evidence codes: ISO sequence orthology

Genes annotated directly (1):
- Tyms (thymidylate synthetase): ISO from OMIM; ISO from ClinVar PMID:25741868

Disease: digenic dyskeratosis congenita
A dyskeratosis congenita characterized by combination of mucocutaneous features including abnormal skin pigmentation, nail dystrophy, thin hair, and oral leukoplakia that has material basis in heterozygous mutation in the TYMS gene combined with a specific haplotype in the ENOSF1 gene, both of which reside on chromosome 18p11.
Identifier: DOID:0060984
Synonyms: DKCD; dyskeratosis congenita, digenic; TYMS-RELATED DISORDER
Parent terms: is a dyskeratosis congenita
